# BLOOD MODULE 1 2 PLATELETS

Organism: Homo sapiens
Source: SignatureDB (Staudt laboratory)

Genes (101):
ACRBP, ALOX12, ANKRD55, ARHGAP21, ARHGAP6, SPX, MAP3K7CL, AKAP19, FAXDC2, MTURN, CA2, CALD1, MCUR1, CDC14B, CLEC1B, CLU, CMIP, CMTM5, CTTN, CXCL5, DAB2, DDX11L2, DNM3, EGF, EHD3, ENDOD1, F13A1, FHL1, FRMD3, GAS2L1, GCOM1, GFI1B, GNAZ, GNG11, GP1BA, GP1BB, GP6, GUCY1A1, GUCY1B1, H2AC6, H2BC5, H2BC6, H2BC8, H2BC9, H2BC12, H2BC21, LGALSL, ITGA2B, ITGB3, ITGB5, JAM3, LAPTM4B, LOC100130938, LTBP1, LY6G5C, MEIS1, MFAP3L, MGLL, MLH3, MMD, MMRN1, MYLK, BEX3, NRGN, PARVB, PDLIM1, PEAR1, PF4, PF4V1, PGRMC1, PLA2G12A, PPBP, PRKAR2B, PROS1, PRTFDC1, PRUNE1, PTCRA, PTGS1, RGS18, RSU1, RTN2, RUFY1, CAVIN2, SELP, SH3BGRL2, SPARC, TAL1, TBXA2R, THBS1, TMEM140, TMEM40, TPM1, TRBV27, TSC22D1, TSPAN33, TUBA3D, TUBB1, VCL, WASF3, XK, ZNF185
